# SMT3

Organism: Saccharomyces cerevisiae
Source: YeastEnrichr library PPI Hubs BioGRID 2018
Set type: interaction partners of the named gene

Genes (294):
TRA1, SNF2, TEL1, UBX4, PMA1, SAE2, SP100, ATP14, BEM2, UFD1, RPS1B, YCL020W, RPS4B, ECM11, RPL20A, SSA1, MRD1, YSH1, CBF5, RPS29B, RPS30A, TOP2, MRE11, RPS22B, SHS1,
HMS1, RPS13, RPS28B, DUO1, CST9, SDC1, TOD6, RPL24B, RAD50, TIF2, RBP95, ADH1, WSS1, RFC1, BFR2, CDC3, SRP1, GPD2, SIZ1, LHP1, IRC20, RPS21A, SPT21, SRS2, CDC19,
THR1, PBI2, RPL21A, AAG1, YBL005W-B, RPS28A, ZBTB26, UBX5, SSE1, NOP56, URN1, RPL11A, RPS9B, DOA1, RPS11B, ASN2, ISW1, SNF1, RPS10A, ZEO1, RPL4A, RPS5, ULS1, ULP1, SRO9,
RVB1, ENO1, RPL40B, PET127, HRP1, LRS4, SPT5, DHH1, ESS1, LEU1, NAB2, SLF1, HCA4, NOC2, CWP2, UBC9, SAM50, NSP1, RPL27B, CYS4, RPL29, RAD18, RAD59, ESC2, RPL9A,
ENO2, SAP1, SGS1, RPC82, RAP1, RED1, RPL15A, MEC1, RPL12A, RPL26B, RPL7A, DBP3, CKB1, BIM1, RPL18B, FBA1, PHD1, PBS2, IST2, SMC4, FPR3, TUP1, NIP7, FAS2, IXR1,
RPP2A, ZPR1, STB3, BIK1, NIS1, RPC53, RPL12B, MMS21, CET1, CBF2, RPL3, SND3, MIT1, CDC11, RPS8A, VPH1, ORM2, ILS1, CBC2, NDC80, ADE6, RPL28, SKN7, NOP15, SKO1,
YAR010C, MHP1, NOC4, RFC3, HHO1, HSP42, SMC5, PSA1, ELG1, NUP2, PGK1, SBE22, MYG1, OYE2, ALB1, ESC1, RSC58, TRP5, TFA2, MAK21, DPM1, RTK1, KAR9, RPS29A, SLX5,
TEF4, NTG1, CDC48, PBP1, TPI1, TRP3, RMR1, RAD51, ABF1, RPL22A, SMT3, RPS27A, XRS2, MPT5, TRM1, UBE2I, SUB2, RPB7, ADK1, TAF14, RNA1, CTR9, RPL41B, OM14, ULP2,
AIM44, EGD2, NMA1, NHP2, PDC1, PPZ1, TUM1, FIR1, NFI1, RPL19B, RPS18A, DST1, RCL1, GAR1, YLL032C, ERG13, PGU1, KGD2, UBA2, GPP2, HDA1, RAD52, WWM1, GPM1, STM1,
SOD1, CYR1, SRP40, PAA1, EUC1, RFA1, TRI1, POL30, SPA2, CRZ1, TFG1, LYS21, PFK2, SSB1, TMA22, HTZ1, EFT1, PFK1, RPL14B, CPR1, ACT1, RPL37A, NOP58, RPS24A, RPL42A,
RPA190, HPC2, RPL2A, SSB2, SPT4, SLX8, PAC1, RPL32, TKL1, PMI40, ZIP1, BOP3, TEF2, RPS0A, TOP1, DBP9, RPL24A, TDH3, CST6, RPF2, EFT2, NSE5, RPS17A, GPP1, HSC82,
VMA4, HMO1, RPL36B, CYC8, RNR1, TIF1, RRP5, FPR4, RRP15, DOT6, ERG10, ARO4, ASF1, RPS6A, RTN1, MMT2, TDP1, NOC3, SEC53
